GO term: U1 snRNP
Species: Saccharomyces cerevisiae S288C
Database: Gene Ontology annotations
Description: A ribonucleoprotein complex that contains small nuclear RNA U1, a heptameric ring of Sm proteins, as well as several proteins that are unique to the U1 snRNP, most of which remain associated with the U1 snRNA both while the U1 snRNP is free or assembled into a series of spliceosomal complexes.
Identifier: GO:0005685
Synonyms: snRNP U1
Parent terms: is a spliceosomal snRNP complex
Aspect: cellular component
Evidence codes: IBA biological aspect of ancestor; IDA direct assay; IEA electronic annotation; IMP mutant phenotype; NAS non-traceable author statement

Genes annotated directly (20):
- SME1 (mRNA splicing protein SME1): part of, NAS PMID:16618970; IDA PMID:9012791; IDA PMID:9630245; IBA
- SMB1 (mRNA splicing protein SMB1): part of, NAS PMID:16618970; IDA PMID:9630245; IBA
- PRP42 (mRNA splicing protein PRP42): part of, NAS PMID:16618970; IDA PMID:9630245; IBA
- LUC7 (Luc7p): part of, IMP PMID:10500099; NAS PMID:16618970; IEA; IBA
- SMD2 (mRNA splicing protein SMD2): part of, NAS PMID:16618970; IDA PMID:9012791; IDA PMID:9630245; IBA; 1 more
- PRP39 (Prp39p): part of, NAS PMID:16618970; IDA PMID:8196608; IDA PMID:9630245; IBA
- NAM8 (Nam8p): part of, NAS PMID:16618970; IDA PMID:9630245
- MUD1 (Mud1p): part of, NAS PMID:16618970; IDA PMID:9630245; IBA
- SMD3 (mRNA splicing protein SMD3): part of, NAS PMID:16618970; IDA PMID:9012791; IDA PMID:9630245; IBA; 1 more
- SNP1 (U1 snRNP complex subunit SNP1): part of, NAS PMID:16618970; IDA PMID:9630245; IBA
- SMD1 (mRNA splicing protein SMD1): part of, NAS PMID:16618970; IDA PMID:9012791; IDA PMID:9630245; IBA
- PRP40 (snoRNA-splicing protein PRP40): part of, NAS PMID:16618970; IDA PMID:9630245; IBA
- SMX3 (mRNA splicing protein SMX3): part of, NAS PMID:16618970; IDA PMID:9630245; IBA
- YHC1 (Yhc1p): part of, NAS PMID:16618970; IDA PMID:9630245; IEA; IBA
- PBP2 (telomere maintenance protein PBP2): part of, IBA
- SNU56 (Snu56p): part of, NAS PMID:16618970; IDA PMID:9630245
- SNU71 (Snu71p): part of, NAS PMID:16618970; IDA PMID:9630245
- SMX2 (mRNA splicing protein SMX2): part of, NAS PMID:16618970; IDA PMID:9012791; IDA PMID:9630245; IBA
- SNR19 (ncRNA): part of, IDA PMID:2440584; IEA
- URN1 (Urn1p): part of, IBA
